# ZNF311 (zinc finger protein 311)

Organism: Homo sapiens
Source: ChEA3 tissue library, prostate
Content: genes co-expressed with the factor in samples of this tissue

Co-expressed genes (300):
ZNF732, RP1-130G2.1, PLAC8L1, SLC6A7, SEPHS2P1, CTD-2195M15.1, RPL7P18, TIFAB, RP11-798K23.5, HMGB3P3, RP11-281O15.7, RP11-72M10.4, CTD-2015H6.2, AC007679.4, HESX1, DDTP1, MTCO3P9, RP11-83A24.1, RP11-669B18.1, ZNF602P, RP11-466G12.2, BTN1A1, TEX44, RP11-529F4.1, TIMD4,
RPL17P17, RPS20P4, ZNF474, CDHR2, AC132008.1, SPZ1, C3orf22, HSPA8P19, LARP1P1, ZDHHC19, RPL12P21, ROPN1, CFAP100, AOX3P, RP11-478C6.6, SHISAL2B, GUSBP6, FOSL1P1, IL38, CTB-2L9.1, LTO1P1, ALMS1P1, RP11-65E22.2, RP11-98D18.7, AL121657.4,
ZSCAN9, BCL2L12P1, MSGN1, RP11-420L9.2, PABPC1P7, MARK3P3, CYCSP12, EIF3KP1, ACOT12, UBL5P3, PRSS46P, MCFD2P1, RP3-522D1.2, Z95704.3, DPPA2P3, H1-8, TMED10P2, RP4-633H17.2, RP4-771M4.2, AC007969.4, MTND3P16, C1orf185, AC092578.1, AQP12A, VN1R13P,
GTF3AP1, RP4-801G22.3, LIN28AP1, RP11-756P10.1, RP11-690C23.3, OR7E59P, RP4-682E18.1, RPL3P13, RPS17P1, AC092933.3, AC092159.1, AC016561.1, RP11-270B14.1, RP11-122G18.9, MTND4LP17, MRPL57P3, MAS1L, SLC34A1, CTC-428G20.1, CTD-2593A12.3, AQP12B, ELOCP21, RP3-336K20__B.2, HTR1F, KCNMB2,
AC009237.2, RP11-72K17.1, RP11-501M7.1, RP11-517B11.6, RP11-136I13.1, POU4F3, CTD-2301A4.1, AC069213.4, AC005041.11, AC096649.1, CPA3, RP11-435F17.3, RP11-447H19.4, KRT18P63, MRPL50P1, HSPE1P23, RP11-373N24.2, RP11-449H3.2, A4GNT, IL17B, DAP3P2, UBTFL8, RP11-451H23.1, AC011242.5, RP11-651P23.2,
RP11-588L15.1, RP11-480D4.4, RP11-369K17.2, ASS1P7, FGF18, HMGB3P22, RP11-731C17.1, SLC31A1P1, RPL7P17, RPL6P9, CTC-447K7.1, SOX30, RP11-764I5.1, RP5-837O21.2, RP3-520B18.1, RP11-457M11.6, NPY5R, RP11-440D17.5, AF196972.3, RP11-416H1.1, RP11-492I2.1, RP11-432B6.1, SMIM23, FAM170A, RPL23AP40,
CTD-2522B17.8, CTC-563A5.4, RP11-10L12.1, SEPHS1P6, RP11-478C6.1, PRSS45P, CTXN3, BCL9P1, RP11-123J14.4, TVP23BP1, AC007919.19, RP11-446H18.1, RP5-966M1.5, RP11-332L8.1, COX20P2, RP5-966M1.7, OR7E122P, GNAT1, COX6B1P5, LTC4S, RP11-57B24.1, RP11-550I24.3, C5orf52, RPS3AP25, ZNF366,
CTD-3214H19.12, HUS1B, SLC25A31, TMPRSS11GP, RPSAP39, HSD3BP3, OR13Z3P, AFP, GTF2F2P1, MTCO2P21, SOWAHA, RPL29P11, GCNT2P1, ZKSCAN8P1, WBP11P1, RPS26P21, GMPSP1, RPL21P42, BRD9P2, DUX4L9, RP11-648M2.1, AC015977.5, RP11-708J19.3, AC016894.1, TRIM61,
TTC23L, PGBD1, TMEM89, CTD-2235C13.1, RP11-529H22.1, RPS14P8, TMPRSS11CP, RP11-530A18.1, BTC, MEGF10, PDHA1P1, MYL12BP2, RP11-206P5.2, RP11-201K10.3, HNRNPA1P61, SPATA9, GPR150, OR14L1, ZSCAN26, GPX5, RP11-333E13.2, MGARP, CFAP90, GAPDHP47, CD80,
RP11-395C3.1, SLC17A3, C1GALT1C1L, SNAI1P1, NKAPL, TMPRSS7, HMGA1P2, RP11-780M14.1, RP11-320P11.1, AC092651.1, RP11-447L10.1, ALG1L6P, RASL11B, ALG1L7P, AC010468.1, SETP11, RP11-529A4.4, PIP5K1P1, FBLL1, PRDX2P3, RP11-548K12.1, RP11-157J24.1, NAT16, PRAMEF22, RXFP3,
ARHGAP42P5, RP11-546B8.3, ALLC, KRT18P15, RP11-461G12.2, DDX11L10, ACTG1P1, CTD-2275D10.2, SLC25A2, RP11-10K17.3, SPINK8, PDCL3P4, C4orf17, RPL38P4, RPLP1P6, PCDHA1, DAZL, AC020550.7, GAPDHP59, TIMM8AP1, ADAD1, AC009014.3, RP11-453E17.4, MTATP6P13, SLC4A9,
CEP15, AFAP1L1, AC110299.5, LRRC14B, TRIML1, KCNK12, ZNF603P, PCDHB4, SLC35B3, PCDHA7, GABRG1, PGAM1P6, PRLH, PRSS12, AC016700.6, TICAM2, LRRIQ4, DCLK3, TMED11P, HELT, PCDHAC2, RP11-64D22.1, NMUR2, ZNF33CP, CTC-303L1.1
